Organism: Homo sapiens
Source: Harmonizome dataset DISEASES Text-mining Gene-Disease Association Evidence Scores
Set type: disease
Association: gene-disease associations from automated text-mining of biomedical literature
Measurement: association by text-mining

Genes (130):
- KLK3 (kallikrein related peptidase 3)
- ACP3 (acid phosphatase 3)
- ZNRF4 (zinc and ring finger 4)
- CD79A (CD79a molecule)
- DEFB134 (defensin beta 134)
- OR3A2 (olfactory receptor family 3 subfamily A member 2)
- OR10J5 (olfactory receptor family 10 subfamily J member 5)
- CXCL8 (C-X-C motif chemokine ligand 8)
- SP9 (Sp9 transcription factor)
- MSMB (microseminoprotein beta)
- SIRPA (signal regulatory protein alpha)
- MAP9 (microtubule associated protein 9)
- FOSL2 (FOS like 2, AP-1 transcription factor subunit)
- EPN3 (epsin 3)
- GIMAP6 (GTPase, IMAP family member 6)
- AMACR (alpha-methylacyl-CoA racemase)
- IL1B (interleukin 1 beta)
- AR (androgen receptor)
- PDE5A (phosphodiesterase 5A)
- CD4 (CD4 molecule)
- RHOC (ras homolog family member C)
- SP6 (Sp6 transcription factor)
- ABCA5 (ATP binding cassette subfamily A member 5)
- TNF (tumor necrosis factor)
- LRP4 (LDL receptor related protein 4)
- ADRA1A (adrenoceptor alpha 1A)
- EFL1 (elongation factor like GTPase 1)
- NGF (nerve growth factor)
- HTRA2 (HtrA serine peptidase 2)
- GDF15 (growth differentiation factor 15)
- OR5K2 (olfactory receptor family 5 subfamily K member 2)
- RNASEL (ribonuclease L)
- VDR (vitamin D receptor)
- EHF (ETS homologous factor)
- ELANE (elastase, neutrophil expressed)
- REXO2 (RNA exonuclease 2)
- ACTA2 (actin alpha 2, smooth muscle)
- MSR1 (macrophage scavenger receptor 1)
- PEG10 (paternally expressed 10)
- IL10 (interleukin 10)
- CCL2 (C-C motif chemokine ligand 2)
- SLC47A1 (solute carrier family 47 member 1)
- ADRA1D (adrenoceptor alpha 1D)
- CPA3 (carboxypeptidase A3)
- CXCL5 (C-X-C motif chemokine ligand 5)
- OR5K1 (olfactory receptor family 5 subfamily K member 1)
- LYZ (lysozyme)
- CPA4 (carboxypeptidase A4)
- MFAP2 (microfibril associated protein 2)
- BET1 (Bet1 golgi vesicular membrane trafficking protein)
- PRDX6 (peroxiredoxin 6)
- IFI44L (interferon induced protein 44 like)
- CRP (C-reactive protein)
- CASK (calcium/calmodulin dependent serine protein kinase)
- SPATA21 (spermatogenesis associated 21)
- ALOX5 (arachidonate 5-lipoxygenase)
- TERF1 (telomeric repeat binding factor 1)
- TXNL4B (thioredoxin like 4B)
- MVD (mevalonate diphosphate decarboxylase)
- CCL3 (C-C motif chemokine ligand 3)
- CSNK2B (casein kinase 2 beta)
- CNBP (CCHC-type zinc finger nucleic acid binding protein)
- LTF (lactotransferrin)
- XCL1 (X-C motif chemokine ligand 1)
- PTGS2 (prostaglandin-endoperoxide synthase 2)
- GSTP1 (glutathione S-transferase pi 1)
- SLC35B2 (solute carrier family 35 member B2)
- KLK2 (kallikrein related peptidase 2)
- CFAP410 (cilia and flagella associated protein 410)
- CLDN8 (claudin 8)
- BIN3 (bridging integrator 3)
- XAGE1B (X antigen family member 1B)
- CP (ceruloplasmin)
- DCAF6 (DDB1 and CUL4 associated factor 6)
- SOD2 (superoxide dismutase 2)
- CDH13 (cadherin 13)
- BID (BH3 interacting domain death agonist)
- IL6 (interleukin 6)
- CDT1 (chromatin licensing and DNA replication factor 1)
- MMP26 (matrix metallopeptidase 26)
- WNT3 (Wnt family member 3)
- VAV3 (vav guanine nucleotide exchange factor 3)
- C3 (complement C3)
- SHF (Src homology 2 domain containing F)
- PTPRC (protein tyrosine phosphatase receptor type C)
- CAT (catalase)
- IL18R1 (interleukin 18 receptor 1)
- TAC1 (tachykinin precursor 1)
- PATE1 (prostate and testis expressed 1)
- DAPK1 (death associated protein kinase 1)
- SLK (STE20 like kinase)
- PSAT1 (phosphoserine aminotransferase 1)
- TLR4 (toll like receptor 4)
- SLC50A1 (solute carrier family 50 member 1)
- NKX6-2 (NK6 homeobox 2)
- CIP2A (cellular inhibitor of PP2A)
- CD3E (CD3 epsilon subunit of T-cell receptor complex)
- SCG2 (secretogranin II)
- ACR (acrosin)
- FOXP3 (forkhead box P3)
- HM13 (histocompatibility minor 13)
- CD68 (CD68 molecule)
- LDHA (lactate dehydrogenase A)
- OR6B2 (olfactory receptor family 6 subfamily B member 2)
- GPX5 (glutathione peroxidase 5)
- ACRV1 (acrosomal vesicle protein 1)
- GPX4 (glutathione peroxidase 4)
- SEMG1 (semenogelin 1)
- CARD17P (caspase recruitment domain family member 17, pseudogene)
- S100A2 (S100 calcium binding protein A2)
- AZGP1 (alpha-2-glycoprotein 1, zinc-binding)
- CACNA1B (calcium voltage-gated channel subunit alpha1 B)
- GPX1 (glutathione peroxidase 1)
- SRPX2 (sushi repeat containing protein X-linked 2)
- RNF112 (ring finger protein 112)
- CCL1 (C-C motif chemokine ligand 1)
- IL1A (interleukin 1 alpha)
- SLC22A1 (solute carrier family 22 member 1)
- HBEGF (heparin binding EGF like growth factor)
- ESR2 (estrogen receptor 2)
- CD8A (CD8 subunit alpha)
- PCSK7 (proprotein convertase subtilisin/kexin type 7)
- PSIP1 (PC4 and SRSF1 interacting protein 1)
- MPIG6B (megakaryocyte and platelet inhibitory receptor G6b)
- SERPINA2 (serpin family A member 2 (gene/pseudogene))
- PYCR1 (pyrroline-5-carboxylate reductase 1)
- ARHGEF16 (Rho guanine nucleotide exchange factor 16)
- CRABP2 (cellular retinoic acid binding protein 2)
- LGALS3BP (galectin 3 binding protein)
- IL2 (interleukin 2)

Set: prostatitis
Infiltration of inflammatory cells into the parenchyma of PROSTATE. The subtypes are classified by their varied laboratory analysis, clinical presentation and response to treatment. (Experimental Factor Ontology, EFO_0003830)
